# H3K4me3_iPS DF 19.11 (part 3 of 3)

Organism: Homo sapiens
Source: Harmonizome dataset Roadmap Epigenomics Histone Modification Site Profiles
Set type: histone modification site profile
Association: gene-histone modification site profile associations by modification of histone near gene in cell or tissue
Measurement: histone DNA-binding by ChIP-seq

Genes, continued:
AMMECR1L, LINC00336, POLR2J3, SNORD27, MYCBP, ATG7, NCMAP, DRC5, RTTN, TRAPPC13, RCOR1, RASSF7, VAV1, EPHB3, SDHB, TMEM220, ACSM3, NAA60, PARP14, ADAMTSL1, FOXQ1, KANSL2, LDHC, DPYSL4, TENT5A,
SNRNP25, VPS35L, GEN1, KIFC3, NSD3, DDI2, HEXA, RAB5A, LIN28A, TRIM21, STIL, TSPAN15, PTPN5, MX1, CAMLG, ARHGAP21, ATAD3B, TRMT44, ANKRD12, PDE1B, BOLA3, HES1, CCNT1, ENTPD4, SMIM13,
IL10RA, LOC646762, FPGT, TAF1, SSH1, PI4KB, DNAJC17, NFX1, SLC4A4, UBXN10, CRABP1, SMCR8, PSPH, HDAC9, C11orf71, BAG4, DTX2, SP4, TMA16, CSRP2, RFXAP, RXYLT1, ADGRD2, KCNK10, FRMPD4,
BAIAP2, LOC650226, NMD3, RPS3A, TROAP, RNF157, CERS3, SMYD4, LOC100288974, EREG, FGF20, MICAL2, CRIP3, RFXANK, PSMB7, NOVA2, TRIM25, SNORD49A, SAP30L, PAH, TTC28-AS1, TAB3, EXOSC7, GRM8, SEPTIN10,
PEX10, TMEM50B, ASXL3, EI24, OAS3, SLC26A11, CLDN4, SEMA3E, NAB1, PBX3, HAPSTR1, ARL1, SLC37A1, DOCK11, E2F2, ZC3H8, NICOL1, TFB1M, ZNF69, UCP1, NDUFAF7, SEL1L3, HMGB2, ME1, CEP135,
STAT1, GDI2, TTLL6, ELOB, LENG8, LENG1, TMEM160, CES1, PKHD1L1, ZNF470, VEZF1, NIM1K, DAB1, TLE1, VPS53, CEP41, SYT17, NDEL1, POLR1D, POFUT2, COPB2, YAE1, CYC1, LRRC8E, LMTK2,
HEATR1, RABL2B, A1BG, SUGP2, ANAPC11, PUSL1, ZBTB7B, ZNF324, ARMC9, IFT88, RNF5P1, RAB8B, LYPLA1, ADAMTS16, SBK2, ACTA1, FBXO46, GH1, PPP1R14C, GOLM2, FLT3, FBXO44, CAMK2B, SGCB, PHF5A,
KIAA1328, ATP1A3, RPS6KA2, HINFP, MVD, SELENBP1, H2AC11, COA5, CXADR, RASL12, TARS3, ATP8A2, CAPNS1, OXSR1, MEGF11, ZBTB45, GNG2, PTPA, SON, FHIP1A, CHTF8, RABEP1, JAK2, CEP170, SERHL,
CEP68, ERCC6L, RPL36AL, PHRF1, MPZL3, MIR638, GORAB, DBX2, RECQL4, ZGRF1, MUTYH, GPR6, CMTR1, BMP3, GTSE1, ENTPD7, EXOC7, IRF8, THAP7-AS1, MYH14, ABL2, KPNA4, FHOD1, TECPR2, CLASP1,
DCBLD2, SNX10, ICA1L, THBS4, IKBIP, ATXN7L2, RNF19A, RASIP1, NEK11, METTL22, EEF1G, EML1, FDXR, ACTA2, IFT172, PPP2R5D, LIPT1, FBXO16, LHFPL1, LOC285626, PAPOLB, GPR75-ASB3, SHD, GEM, NSMCE2,
PRKCH, SMG1, NRG1, KCNK12, GOLT1B, SORL1, IL27RA, MIR499A, TBL3, ZNF529, FKBP14, SOCS6, COL11A1, ZBTB21, ZNF354A, GPC3, LOC285074, LOC100288842, DNPH1, LOC643542, GLIS2, SYNJ1, RGS9BP, LOC100507564, ZDHHC14,
MDH2, CLDN3, PGAP3, ZNF114, FAM111A, BARD1, GPSM2, PITHD1, RIPK2, TMEM185B, LOC400548, TRUB1, FGF5, ZNF600, ALDH1A2, HAGH, CCDC73, NUP50, UCK1, MRTFB, CYB5R5, EGFLAM, JKAMP, IDNK, EXOSC6,
ZNF317, TP53INP2, ZNF786, TIGD7, C2orf42, SLC26A5, RFC4, DHRS1, B4GALT4, ZNF564, SLC18A3, CDC37L1, CCDC126, WTIP, ALOX15P1, ARSJ, AKAP11, ATP6V1C2, ZNF112, SBSPON, FAM86FP, MDP1, SLC30A9, UGGT1, RILPL1,
ADAMTS3, STK38L, GLRA2, HTR5A, GPR155, TERF2, NEDD8, MTFMT, DDX6, ACER2, ZNF573, TTBK2, RPS12, PIGX, PLD1, PIK3R5, ARL6IP1, STK40, GATD1, CCDC63, LOC283683, CIMIP5, PMEL, RAB1B, ZSWIM6,
SLC7A1, PLCE1, SSTR4, RPS6KB1, PRRG3, DYRK3, XYLT2, STC2, CLVS1, GYS1, OSBPL2, SCLY, MIR3917, KCNMA1, OSBPL11, RIMS4, SEC62, SGK2, FLT3LG, ASCC2, ABHD14A, RHBDD2, CARMIL1, TMEM135, SEC14L1,
FHAD1, CEP170B, PGM5, ARL6, MRPL10, NDUFA1, VANGL2, FUT7, GALE, SURF2, NKIRAS2, KCNAB3, TRAF3IP2-AS1, RCOR3, NELL1, SMCHD1, HADHA, AMZ2, PRPF40B, MYL12B, HNRNPA3, FBXO25, KIF27, ZBTB24, POPDC3,
AMIGO1, HELB, NBPF3, SOWAHC, MSRB1, GAS1, MYOD1, RSF1, SAMD1, ARIH2OS, TMEM185A, MTNAP1, MARK2P9, DENND6B, ADRA1D, NIPA2, ACRBP, PHYHIPL, DHX38, UQCRC1, RBP1, PON2, MRPS16, AHSA1, DCAF11,
SNX14, DDX52, CCT6A, MT1IP, SNAI2, MRPL53, ANKRD39, COX11, EXOSC10, RNF24, ABCC6, CSTB, BBIP1, DSN1, CAP1, CCDC159, BLVRA, AGBL3, PUF60, TUBA4A, CFAP418, WDR77, THNSL2, HIBADH, KDSR,
DOCK7, TYW3, VTI1B, ZNF248, GPAT4, CA2, DNAJC30, NDUFA5, MAML1, ADAM23, JAK3, WIPF1, GTF2H3, FTCDNL1, TINF2, SNORD110, STIMATE, ERLIN2, SLC43A2, TMEM59, POGK, RPLP2, RGS10, RTCA, TSPAN11,
PIP4K2A, RSPH4A, NR1D2, WDTC1, EPB41L4A, CDCP1, ANKS1A, CD40, SYNGR1, MXD4, ERCC6, SLC27A6, PRDM10-DT, TRPC1, CEP112, GABARAPL2, BMPER, RGS5, EBF4, ALKBH8, MNAT1, ETF1, PABPC1L2A, ABCG2, SREK1IP1,
WASHC3, PARP9, PPP1R3G, MIR330, ARSK, CDC42BPG, MRPL50, TRAPPC2L, KRTAP12-4, MED15, CA7, ZNF174, FAU, CSRNP3, RPP38-DT, NXPE3, DNAAF11, AHI1, AASDH, IL4R, LHFPL6, RBSN, PMS2P1, AFMID, CASK,
FUBP3, ART5, SLC10A7, ZNF266, PDIA3, NKAPD1, MFSD6, ARHGEF28, OXNAD1, LY75-CD302, TMEM41B, GALNTL6, MEAK7, RNF138P1, CCDC3, NUDCD1, MRPS9, GOSR1, MIR3605, IER2, CDH22, ARRB1, PARVA, WDR7, MAFG-AS1,
TMCO4, ZBTB49, SLEAR, ACTR1B, RUNDC1, CRISPLD1, FKBPL, FNDC3A, RAD52, PRKD1, POLB, NECAB1, CNIH4, DNTTIP2, CXCL6, METTL15, CEP57, DNAJC25, NPHS2, TMEM43, CADPS2, NCK1, STX8, LTV1, BIK,
PRDM2, LINC00467, TMEM45A, CCDC157, DUSP4, SMIM14, CCDC181, MOSMO, SACM1L, ISG20, FAM114A2, FAM131C, CENPP, PIGU, MAP3K6, THAP1, NAMPT, C2orf72, MGAT4A, SLC35D2, AGPAT1, ZNF333, OPRD1, RPS21, CECR7,
ZNF781, FAM135B, XRN2, ZRANB3, TUFM, DNAJC28, TOM1L2, EIF2AK4, PXMP4, ZFP3, CHCHD4, OXCT2, TSNAX-DISC1, HDHD2, SDHAP2, IFT70A, SNX32, PHF24, FLJ37035, XPA, OIP5, RBIS, TPCN1, STK26, DSCC1,
ZNF318, HGSNAT, SERP1, GK, PDE6D, CLINT1, EID3, RAPGEF6, ZBED11, LOC100287944, TEX22, MBP, LINC00092, SLC12A9, LINC00339, RERG, B3GALT6, TM9SF1, CD24, LOC285847, AHCY, LLGL1, SLC2A12, ZNF844, RBM39,
FLT1, SLC75A1, TRPC4AP, CRBN, TECPR1, URGCP-MRPS24, QRSL1, FBXL21P, SKIC8, FANCL, HSF1, ZNRF3, MIR4467, CYP39A1, ATRAID, ZHX2, ZNF284, C16orf46, FAM161B, RNF123, DSCR10, KNOP1, DPY19L2P2, RWDD2A, CHST8,
PABPC1, ZNF197, MMP25, SERTM1, APTX, SNX30, KCTD15, TSGA10, THRAP3, PHF2, ATP6V1D, ATP2B2, HCK, NBR2, JOSD2, CAPN15, TRIM59, PLLP, EIF2B5, MCTS2, JPX, EFS, TUBB4B, INAVA, TTC21B,
THEM4, LRRTM1, ADAM33, P4HA2, MTMR10, SORT1, SEC24D, ZSWIM7, BTBD8, SRGAP1, RNASEL, SESTD1, PHC1, PRIM2, RIT1, AGL, BTN2A1, GUCY1A2, NMT1, TMEM213, POLR3E, SPSB4, AK7, TSNARE1, RAET1K,
SMARCB1, TRIP13, CKMT2, LCN10, TMEM183BP, ZSWIM5, DCTD, TRAPPC2B, NT5C3A, KBTBD2, FAM227B, ACHE, MRPS18A, LAP3, ANAPC15, ERRFI1, ZNF555, NTF3, NCOA7, CENPM, GSS, FAM13C, CCDC180, CA13, WARS2,
BRPF3, INO80B, ADAMTSL3, MRPL34, ARHGEF12, MPPED1, EIF3D, SLC25A40, CAMK2N2, ATP8A1, ITPKC, PP12613, IVNS1ABP, MYO1D, NXPH4, EYA3, RET, LIAT1, IGSF3, COPG2, CLSPN, SYNJ2BP-COX16, HSPB9, MTIF3, KIF20A,
ZNF507, PITX3, ZNF226, SCN3B, MAP3K10, LINS1, PRSS23, RICTOR, ARHGAP36, AKAP7, GFRA2, PACS2, ACAN, TUBB4A, MAP3K8, HS2ST1, IRAK3, MIXL1, ZNF791, GFUS, MTX3, HECTD3, XRCC6, PDLIM5, DNAJB11,
RPL7A, KRABD5, TAF9B, TDP1, HS6ST3, EMC6, RAB27A, ZNF597, H2AC19, LOC284023, CDK7, MAPK1, ANAPC10, EIF4B, NAA38, ENY2, THAP4, COMMD3, GGCT, CCDC68, MTCP1, STYXL1, NEURL2, RABGGTB, YES1,
ADAD2, UNC50, FANCC, PTPRZ1, FLRT3, AP1S2, SPAG9, CPXM2, NTSR2, CLDN11, SUMO3, OLFML2B, PREP, KDR, MED28, PPP1R37, SPATA6, PLEK2, SMU1, RSL24D1, SMNDC1, RASSF4, THAP2, DYNLRB1, PML,
MAN1B1, KIF2A, ASH1L, GTF2F1, ANO10, ENDOD1, COL12A1, ZNF879, ADRA1B, TNPO1, DONSON, PKD2, NUP210, USP53, BRI3, TAF1A, ATP5MG, PKD2L2, NICN1, ZNF543, SCNN1B, DNAH6, AIMP2, CHST6, CFLAR,
NDE1, CLIC3, PDSS2, GOLGA8A, KCNIP2, MRPL27, CFAP161, RBAK-RBAKDN, TFDP2, MT1E, SLC25A28, TBX5, RNASEK-C17orf49, RBM20, EIF3B, LRFN2, KAT5, TGIF2, HSPE1, CYRIB, RAVER2, LOC100289511, SLC37A2, RIPPLY3, BNC2,
GARIN5A, UBL7, BIRC3, G0S2, ZDHHC2, ITGA2, ODAD4, ZFAT, SPRTN, RAPGEF4, YARS1, TMEM126A, FBXL16, CD55, SLMAP, RBM25, RPS5, KLHL27, PALS1, TMEM106A, ANKRD13D, LOC100507634, CTNNBIP1, MITF, RAB20,
LY6K, ZNF816, SUSD4, NEURL4, EXOC3-AS1, VOPP1, DZANK1, SAP30BP, ZCCHC24, CHRDL2, SEZ6L, STAG1, INTS7, FRG1, XAB2, TXNIP, SLC7A3, CFAP276, C11orf68, RNF130, ZDHHC23, PNISR, TFCP2L1, CACNA1B, C3orf18,
ACAD10, SLC66A3, LRRC25, LOC100507053, USP3, RNF141, LRP5, AP3B1, S100PBP, ERP44, PRDX6, ARL3, DRG1, RPS6KA6, PHIP, U2SURP, AUTS2, RAB11FIP3, DUSP15, NFIX, LYPD6B, MARCKS, GRIA2, GATAD2A, DDX54,
TMEM263, FAM218A, LOC286114, STX12, MGAT3, LOC728752, SZT2, LSS, APPBP2, KRABD4, KCNA3, VWA3B, EIF2AK3, ADM, USP24, LUC7L, STARD8, TBP, TRAF6, SNF8, ZDHHC16, VPS26C, SMG6, NOL4, MTSS2,
HSD17B11, SEC22C, RFWD3, GPR137C, ATOX1, SLC66A1, USP15, DMC1, UTP23, INSIG1, HES7, FOXRED2, PDCL3, CBLN1, XIAP, FLJ44511, PHTF1, GSTM2, ZKSCAN4, CPLANE1, C2CD4C, CEP70, ARFIP1, SDK2, POLR3C,
TCEAL2, NOC4L, CFTR, MDK, NUBPL, NRM, RELN, ZNF382, C8orf48, FRY, CSGALNACT2, VMA21, FAM89A, REL, MGC16275, DDX19A, EDNRA, CAMTA1, RNF135, S1PR3, SNORA16A, MADCAM1, CGRRF1, CLTC, CEP126,
DPH5, HRH2, TMEM167A, TRIP11, MUC4, NRIP3, MOCOS, STX16, HEXD, NRSN1, STK32B, DAGLB, PKN1, INIP, PIMREG, PGPEP1, IL17C, EFNA1, NUDT4, LOC283335, MT1DP, C19orf73, BPNT1, FTL, LOC100130691,
ZMAT5, CAMK1, CCDC107, TGM2, TWF1, SSNA1, TRIM17, GM2A, FRMD4B, HAPLN3, SAAL1, SDCBP, ELAC1, ABHD6, TATDN1, BBS9, EIF4ENIF1, ZFP90, ZNF622, BRD8, FAM217B, GATAD2B, CCDC88C, CLMB, CLCN7,
LRP10, TLCD3A, ZNF565, NUMA1, DYNLT1, DNAJC3, ACIN1, SCPEP1, LAMC2, GPX7, MTF1, WDR37, HSD17B4, HSPA4L, MAD2L2, C2CD2, ZNF664, SNW1, GLB1L3, ARHGAP12, IPO8, TMLHE, ZNF485, CXCL1, MCF2L-AS1,
TMEM150A, KIN, HNRNPA1L2, ERI2, TRPM7, HMGCR, PSEN2, TET2, CCDC57, UBXN2A, RGS22, SMC2, SLC35B4, SLC39A6, NOP9, RBM24, RAN, ZNF568, SNRPD3, SLC47A1, SYNJ2, SEPTIN7, PITPNC1, TSEN34, CD302,
GRIA3, CHD6, VPS4A, TFB2M, OSTF1, SLC25A23, RNU11, ARFGAP2, BRD9, PPP3R1, SUPV3L1, RIPOR2, SNX15, PRICKLE3, MPHOSPH8, TTC33, ZNF473, USP6NL, LRAT, TLX3, ANKK1, MRAP2, LOC100505622, DOK5, SELENOM,
STPG2, LHX5, ARMC12, RNF112, PARD3, NSA2, SLC4A11, ASH2L, ELOA, LARP7, SNX31, SCYL3, SAMD14, ARPC5, SAXO6, TMEM106C, ERMAP, PRDM16, ACBD3, SMURF1, SLFN11, MRPL32, FKRP, SLC25A39, SHISA5,
MTBP, TSPYL5, EHMT1, GALNT6, ZMYM6, LRRC30, RPS16, PLAUR, RNF144A, ETNK1, ANXA7, PNMA2, MIR4522, ERCC3, ADA, TSPAN7, EEF1B2, PPIL3, TPTE2P1, SLC35F4, LOC155060, PROCR, SOD2, IRF2BP2, KCP,
NPM1, FRMD6-AS1, ENOSF1, ZNF770, LRP12, INTS10, SPSB1, DNASE1L2, ZNF300, URB1-DT, PPP1R1A, DYNLT2, EPO, SPEF1, NPAS3, LARS1, DYNLT5, SCFD2, CAMSAP2, PMS2P4, ADAMTSL5, ING5, MYCBPAP, KNDC1, DAAM2,
NSDHL, L2HGDH, RGN, ATP9A, RAD18, UQCRQ, ZNF202, KIF16B, ABCC4, RMRP, ALDH6A1, FASTKD3, AHSA2P, BHMT2, PROK2, HEBP2, KDM5D, RRP8, CDK11B, SIKE1, ZNF765, BCO1, ITGB4, DIP2A, CLDN12,
MEIOC, SLC13A4, PLK2, CHFR, SPCS2, PLAC9, NBAS, RSL1D1, SNORD26, VPS26A, SAT1, PTCH2, INPP4B, RBM27, ARMC5, ZNF709, MIR4715, ARRDC4, CYP4F11, UQCC2, PLEKHM1P1, ZNF525, SNX24, PLK4, IL17RA,
SLC66A1LP, SRPK2, LRRTM3, MIR718, NDUFS1, EFHC2, PSMA4, FEM1A, DCP1A, ZNF775, STK33, ZNF853, LOC100130987, HGS, THAP8, LLPH, MRPL42, HMGN5, ST20, DIRAS2, DNAH11, AHI1-DT, TMEM121B, PLPPR5, INSIG2,
TNFAIP3, SPATA24, ANKRD37, CCDC121, RFNG, HNRNPH2, TDP2, CASC3, CCDC191, DCAF12L2, FZD5, PILRB, LOC100505715, GPN3, ZNF431, AFDN, TMEM8B, ZFYVE27, MIR3936HG, PTCD3, MIR196B, METTL13, FAM168B, CCNQ, RAPGEFL1,
CMPK1, FKBP8, MCCC1, PDZD7, COXFA4L3, PPFIBP2, LRRC27, PLOD1, GNA14, PPP1R9B, ANKRD30BL, FUT9, PEG10, TMT1B, CORO1C, RNASEH1, GPS1, CKLF, SLC2A4, HDAC4, ZNF254, C1D, MIR4646, NPM2, NALCN,
GMPR2, SQLE, IKZF4, KAT6A, CCDC82, PPFIA3, LRIG1, ZCCHC14, LOC100289230, LOC283710, HSPE1-MOB4, MRPL58, SDK1, XRN1, ESCO1, CEP290, RAB17, DNAI3, C1orf53, CRACR2B, H2AC20, SNHG20, ERLEC1, FAM149B1, PAK1,
RIBC2, EBI3, TRIM6-TRIM34, METTL3, STRBP, DCD, GTPBP10, COL9A3, CABP7, NAPRT, LINC00265, MST1P2, RANGRF, PIGN, SLC5A11, TPGS2, PM20D1, PLA2R1, AP1G1, FAM3B, C1R, CDH18, STRADA, ZNF778, BTN2A3P,
PRRT1, NME6, ZNF518B, WDFY2, CAMK4, ACOT13, COL22A1, ST7L, OSTM1, TMEM53, HIGD2B, ANO6, FHIP1B, ANKRD45, ODC1, PYGB, H4C14, ZNF22-AS1, TCP11L1, SNX3, XPO5, GLYCTK, NXNL2, EPHA3, WDR86,
IFI27L2, ECHDC1, TMEM266, CWC25, MIR2110, PLK3, SLC39A11, INSYN2A, SLC35F5, APC2, LRRC32, PUM1, CFAP46, TIFA, PPP6R1, PPM1M, PWP1, LRRC4, ZSCAN30, MSANTD4, GNRHR2, FOLR1, ARHGAP42, DSCAML1, STK11IP,
FGF22, WDR35, GNAQ, SNTA1, MAP2K6, WDR5, ADCY9, GYG2P1, PIK3AP1, CFAP251, DRD2, TMEM128, LRWD1, VPS13C, LRRC75A, PCNT, PSMC3IP, UQCRH, LRRC58, WRNIP1, MIR4785, DCST1, EPHX4, IFT56, DRD5,
NFU1, SPATA4, STK24, MAP3K3, GAB1, VGLL3, POU4F3, RPH3A, METTL21A, KLHDC3, CSTF1, NT5DC3, CLDN1, LOC284788, CMSS1, ARFGEF3, LOC100130700, EMC4, ZDHHC4, ASAP2, YTHDF3, GBGT1, CDYL2, UBE2Q2, SOBP,
KLHL32, AP1B1, PGF, HEXA-AS1, TLK2, PIGG, ETV5, SMIM20, SLC19A2, NAP1L5, SVOP, DNAAF3, MYOCD, INSR, TMEM74, ATP23, SAFB, EDF1, STX16-NPEPL1, SIL1, SS18L1, ZBTB3, LOC646626, NRN1L, ADAMTS20,
ATP6V1G2, TPPP, KIAA0232, TBC1D8, FGD3, RFESD, NAT9, LIPT2, MMP28, CLN6, HSD17B7P2, ARL16, PCCA, SRRM3, PDPK1, ACP6, KIAA0513, BCKDHB, ANXA3, ATP5ME, RPF1, SLC31A2, PPP2R5E, UNC79, KLF11,
CWH43, ZNF691, SMARCC2, ZDHHC5, CLSTN1, KIF1B, DUSP5, ARHGAP17, ARSG, PRPF31, SIRT6, PWWP2B, FAF2, MPP3, PHB1, LOC644554, DDX11L2, CKAP5, ZSCAN1, RASSF3, MRPS2, FANCD2, STARD5, PYCR3, TEX9,
INTS4, TRIM68, POLI, POLM, MIMS1, DNAH9, STAMBPL1, SPPL2A, PDK4, CLTB, FABP3, LOXL4, BICC1, SEC13, RAP2A, C1orf122, NID1, ZDHHC12, SPCS1, GRM7, TEAD2, RAB18, LRRC71, PHTF2, PET100,
DDIT4L, TMBIM4, ALKBH3, ABCC5, CENPBD1P, RARRES1, RPL4, HTR7P1, GCHFR, SUPT4H1, LRR1, HAAO, STAT3, NUDT22, SGPP2, FAM156A, CMTM4, SMAD7, TMEM63B, ANKHD1, KRT76, MAPK1IP1L, ABCC13, NAAA, ZMYND12,
ZBTB35, ZNF761, HTR1E, FRS2, SUMF1, PIGC, RBM10, PIAS4, FGD6, SLC25A20, AMACR, KNL1, PLS1, TDRD10, PSME2, DKFZP434A062, ADSL, PRR35, DNAAF19, OSGIN1, TVP23A, HECTD1, SLC15A4, ZCCHC4, CALCR,
POLD3, ARF6, LRCH3, VPS16, FES, UMODL1-AS1, SLC20A1, CHPT1, EPHA4, COX18, BTG4, HOATZ, SP110, HPS5, AGBL2, MON2, CDK5R2, CCDC178, RNF31, ZNHIT6, ZNF804B, KIF20B, COX7A2, PRUNE2, KLHL2,
HSD17B14, TMEM215, C17orf100, ERAP1, WDFY3-AS2, ORAI2, FDX2, ERN1, ERICH6, GNPAT, USP29, SYF2, LIN54, BTF3, ZSWIM1, EPHB6, HMMR, TARS2, SEC22A, SAXO2, HRH3, INTS5, SCML1, PEAK3, ZNF430,
FOXB2, PURB, ST8SIA1, TSGA10IP, PLEKHD1, CHD5, HSPA12A, NUP88, SARS2, TMEM129, CD59, R3HCC1L, MICAL3, AGPAT5, TM9SF2, CTNNA2, PDHB, CCDC124, PCDHB15, MRPL55, LMAN1, NAA25, USPL1, ZNF492, PRSS35,
AIP, CGGBP1, PAQR3, CD99, GIN1, RPAP3, PNPO, CENPL, GPRC5C, ERO1A, ZNF773, RLN2, SCLT1, DUS1L, ABCA5, TSPAN14, HOXA11, GFI1B, ANKRD36, ZNF846, KANSL1L, YBX2, CHSY3, RAB8A, EIF5A2,
MRPS26, AOX1, YPEL2, PFN4, EGFEM1P, DENND3, METTL18, SAR1B, PIGF, EYA1, PLEKHA7, ASAP3, TTC13, ATP1B2, LOC151174, CFDP1, RASA1, ATP2B4, C15orf40, PLXNA3, MRPS5, TUBA1C, USP20, H3P6, NDUFV1,
ATP2A2, PNKD, ZCRB1, SLC6A11, SETD6, GTF2A2, CLCN6, MYORG, TXLNG, ZNF461, KCNE5, CHMP4C, TXNL1, SLC26A2, ERG28, HAR1B, CYP4V2, BTBD9, PCGF3, TXNRD3, MORC3, UBAP1, HTR6, NPY5R, MIR572,
GORASP1, STIMATE-MUSTN1, RAB5IF, TMEM179, HNRNPH1, MIR4311, RAET1L, IDUA, SCAF8, VSTM4, ABR, PAGR1, MYEF2, AUNIP, CSPG4, ZNF700, CCDC83, SCRIB, PEX16, ERP29, RPP40, NSL1, COX4I1, B4GALT6, RPL7L1,
BCL2L1, ESYT2, HSPA5, DLG5, NLRP14, KTN1, NANS, GTF2H5, OVOL2, NSMCE1, HSPA4, ANKRD63, RAMP3, SLC16A9, CYS1, GGN, TTC4, SLIT2, CEP131, TSLIG3A, RCL1, RASL11B, TCAIM, FCSK, HSPA7,
SH3RF1, SNAI1, ABCB8, NUDT8, H2BC15, CHRDL1, RABL2A, ST6GALNAC6, MYDGF, MATK, SLC12A8, NME5, CD58, KCTD6, ERBIN, CPED1, METRNL, PLAAT1, DENND1B, SLC38A3, FAM110A, SPIN3, RUFY1, UBALD1, LAMP1,
DTD2, LNP1, RAB15, SMIM26, ZBBX, TMX2-CTNND1, SDF4, YPEL3, KLF10, SPRY3, ASNS, GMDS, ANO1, SLC35E3, MIR1224, SPRYD3, LYST, ARID3A, NHLRC3, ZNF18, IQSEC3, CT62, JADE2, SSH2, MIR320A,
POFUT3, GLRX5, MINAR1, SH3GLB1, HEMK2, HSDL2, PDIA4, ARMC3, SLIT3, KNCN, MED19, PRDM10, DCAF10, XPO4, ADAM22, CEP20, RXFP3, SLC35G2, MPHOSPH10, CINP, FBXL18, RAC2, TSC1, PORCN, GOLPH3L,
DDIT4, RELL2, NABP1, ATM, TRIB3, YWHAQ, FGF14-IT1, SPICE1, SLIRP, EEPD1, DUSP7, BLMH, ZFP37, IMP4, LOC100630923, DRC7, PCDHA2, SLC39A10, P3H4, VAPA, ZNF445, ABHD1, PPP2R2C, DTX3, SASS6,
C1QTNF8, ABCB7, ROM1, MEF2D, PPP1R26, POLD4, AFG1L, DPYS, SNORA71D, NPAT, GABPB2, CASP2, NCCRP1, NCBP2, KIF14, NOXA1, TWSG1, MRPL44, PRR11, SLC7A2, MDGA2, NPHP3-AS1, RELCH, PIP5K1B, SPOCD1,
EMP2, EEF1DP3, WDR11, KCNN3, SEPTIN8, GLT8D2, SUV39H1, MSANTD1, ALKBH1, ENTPD3, WDR1, PLCD3, HCFC1, GABARAP, ANKRD33B, NPPB, PPP1R13B, PURA, DUSP10, AQP11, PFDN2, ADAMTS18, CHST13, HCG4, SKIC3,
TICAM2, NTNG2, KCNIP4, ZNF808, CA8, THADA, IKZF5, RPL24, ZFP69B, UGT3A2, ACOT9, MDM2, ARHGAP22, POLG, REV3L, EPHX2, TTC7B, MTCH1, SLC13A5, RBM18, CFAP73, FNIP2, ENPP1, RNF213, ZFYVE26,
SCGN, FBXO48, NAA35, SDHAF4, POLQ, MIR4710, MIR4531, FAM217A, CDKL3, ZNF75A, GRIPAP1, FAM149A, CCDC7, CRIM1, CBFA2T2, CYLD, VCF1, SMIM11, DACT1, PLEKHM2, ACSF2, EFL1, TK1, HMGN1, IFT122,
ABRAXAS1, ADGRA3, SLC29A4, COX5A, SPINK2, PAPSS1, PLEKHM3, SIRT5, GCN1, KIAA0825, IDI1, REC8, PPP4R2, NCAM2, BEST4, ZNF714, FAM3D, GLMP, ING2, CFAP263, ACVR1B, SKP1, MALT1, EOLA1, TRAPPC6A,
LOC100128398, ELAVL3, MBOAT2, CAMKK1, PSMA8, HNRNPH3, CREM, METTL23, PITX1, ZNF793, PSMD11, BLOC1S3, BUD13, PHKA1, SLC5A3, ADPRH, NFYB, CELF3, CCDC15, MIR149, FN1, CHRAC1, ASTE1, KRTAP1-5, HYDIN,
DHX57, GNAI1, CERS6, SLC17A7, LYAR, RAD54B, TUT4, FLOT2, CFAP68, TMEM240, LRSAM1, CCDC18, STAM, SGCE, GTF3C4, ANKRD16, PCDHGB6, PEX11A, ANTXR1, KCNE3, MARCHF4, TIAL1, PRPSAP1, KCNS3, SIK2,
ADAT2, STEAP3, SCARA3, ERC2, DGKD, ZBTB26, CFAP69, PLGRKT, RAB4B, FAM241A, ULBP3, LRRC49, SUCLG2, BET1L, BMP2K, SLC8B1, TOP3A, RALB, SLC25A19, SAMTOR, CFAP61, SHH, MAP2, GUSBP5, ANXA6,
ACP2, ELMO2, PGAP1, MED13, ENTPD8, PPARA, GADD45G, GPATCH2L, CRELD1, TMEM44, TMPRSS2, FBXO42, PKP2, BZW2, ZNF497, MSRB3, SPAG7, ADRB1, TAX1BP3, ENTREP2, SOS1, LOC100506388, GPR19, SLC25A5-AS1, PLCXD1,
TGFBR1, TAMALIN, RBM4B, PXYLP1, CSAD, TMEM184C, PRKAR2A, PTPRE, LARGE1, ZHX1-C8orf76, CPSF7, KANK3, H4C15, HUWE1, UBAC2-AS1, ZFYVE9, STX17, KRIT1, ANKRD18DP, TBC1D19, MTMR1, MSANTD3, ADCY6, C11ORF48, DEF8,
ELOVL1, CTSB, TMEM25, BSDC1, SECISBP2L, QSOX1, AKAP10, SPHK1, PTCD2, CEMIP2, METTL25B, ABLIM2, DCX, ZNF672, FARSB, URB2, SMG9, ZNF878, CARNS1, ACO2, LINC00612, RASGEF1A, HHIP, LACTB2, LAMA2,
PLD5, DPY30, ZXDC, BOP1, NIF3L1, PPP1R35, AOX2P, DPY19L2, ZNF726, CCDC102B, TBXT, STAU2, CALHM3, HIGD1A, HENMT1, TMEM216, DRAM2, AP3S1, LRRC75B, ALDH1A3, TTC23L, KCND2, SPNS1, PPP1R42, DCK,
ANKRD36B, FBXW8, GLIPR2, UBR4, KCNJ3, EIF1B, CRYBB2, ZC3HC1, GEMIN6, TTLL1, SNRNP200, FNBP1, TLR2, CDC26, ATF4, GNPTG, FBXO32, PPFIA1, CREB3L2, POP1, ATP5PB, APLP2, MSI2, RAB33B, SPATA32,
DPYD, TM2D2, LARP1, ZNF883, CBY1, ZNF223, CYP7B1, SLC25A21, RPS6KA5, MTFR2, HEYL, SLCO1A2, EFHC1, DIS3, NSUN2, HAPLN1, BRAP, GLI3, SHROOM2, CBLL1, KLHL9, ITGA5, ABHD14B, BLTP2, CPQ,
CACFD1, MACROD1, CEP43, RAB4B-EGLN2, CPNE8, NUP160, ZNF341, ZNF24, RUNDC3B, BMF, NT5C3B, COX20, RHBDL3, C10orf88, PRKAA2, NPL, EIF3F, WIF1, TBX2, TMEM117, VTA1, KCTD10, CCDC81, MYBL1, LLGL2,
GUF1, TSLIG1, ADAM17, ANKRD30B, TEKT2, POLH, TMEM91, TMEM72-AS1, VPS33A, MRS2, DNAH7, HLCS, APEX2, TTLL5, USP25, SRRD, KREMEN2, HDHD5-AS1, PABIR1, STEAP4, ZSCAN20, LINC00475, KCND1, MTREX, PLXNA2,
TBC1D22B, IFFO1, NEAT1, TMEM267, PSMG3, ZC3H3, PFKFB2, SFT2D1, APEX1, TEAD3, ATP6V1H, CHMP1B, LZTFL1, PCMTD1, MME, TMCC1, ZMYM5, SAR1A, PRDX5, REEP4, PCDH17, LINC02913, ARL11, SNHG8, SCNM1,
POU6F1, ARL15, SUN1, COL16A1, VPS4B, LTAP1, AQR, ZNF620, ALDH5A1, DACT2, TIGAR, KMT2A, BUD31, ZNF630, PUM3, NUP205, CCDC160, BCAS3, ZNF428, TMEM14B, MMADHC, IFT27, SNORA5C, TRAF3IP2, BET1,
TF, MCF2L2, PTCRA, COL4A4, PCDH8, H2BC11, TTC41P, GPR179, MRM3, ENPP4, MYO10, C1QL4, EXOSC3, DCAF16, MMP19, PARP2, NPAS2, ATG4D, ELP3, ZNF702P, PDCD2, SERAC1, HNRNPUL2, TAF3, MIR3178,
ZNF577, PSMD3, DNAJC24, PAK5, MLH1, DDHD2, RETREG3, ZNF251, DNAAF4-CCPG1, SWAP70, DNAH12, CIB3, EPHA6, PDHX, OGFRL1, SIMC1, WDR33, RNU6ATAC, SLC18A2, CFAP20, WDR6, TEX26, MFSD6L, SH3KBP1, TAF6L,
RAB35, PIK3R1, TSPEAR, LINGO3, TUT7, EXD3, VPS11, TP53BP1, TMEM179B, TRIM46, KLHL5, NR1H2, NEMP2, PHKA2, LOC286189, SLC30A4, ZNF365, PIGK, NUFIP1, SLC25A24, IFT22, NPAS1, ADRA1A, ALPL, CNN3,
BYSL, POLR2M, LPCAT3, IMMP1L, GARRE1, ADO, ZNF175, RASAL2, LOC100506023, CKAP2L, FAM168A, SOX1, CSTPP1, LACC1, RAB39A, CCDC28A, KLC1, HS3ST3A1, FAM27C, MSH3, PTGES, CCNT2, GJA3, ACTR3C, SERPINA1,
ZNF33B, SDHAP3, CTH, KCNQ5, SPATS1, RAD21-AS1, THYN1, GTPBP4, RHOD, BTRC, JOSD1, PAPSS2, PCGF2, BRME1, WNT9B, GPRIN3, PCYOX1, WHAMMP3, ZNF792, WDR89, CRYZ, ZBED3, SAMD12, GFM1, ZNF346,
RELA, ZKSCAN8, RCAN3, PICK1, FBXL14, DROSHA, GABRG2, LINC00471, SCN9A, MTOR, MARCHF2, DAGLA, C1QTNF2, HACD3, CAV3, TMEM144, BST1, LOC644656, TBC1D23, FGGY, ILDR1, TBC1D32, CFAP221, TUBD1, GABRB1,
MIR4787, CLUHP3, NOM1, GPR63, GPRC5A, INA, ZMYND10, RALY, SEC23IP, ESD, SEC24C, PAIP2B, MTMR9, LYSET, DPM3, MICOS10-NBL1, TTTY14, TULP3
